Relations of Homo sapiens SPG21 in curated interaction databases, through Pathway Commons

SPG21 interacts with ACOT13 (IntAct/BioGRID) [PMID 32296183]; AGTR1 (IntAct/BioGRID) [PMID 28298427]; AGTRAP (IntAct/BioGRID) [PMID 21516116, 25416956, 31515488, 32296183]; AKIRIN2 (IntAct/BioGRID) [PMID 16189514, 28514442, 31515488, 32296183, 33961781]; APOC1 (IntAct/BioGRID) [PMID 32296183]; APOO (BioGRID) [PMID 33961781]; ARL6IP1 (IntAct/BioGRID) [PMID 25416956, 32296183]; ARL8A (IntAct/BioGRID) [PMID 32296183, 33961781]; ARL8B (BioGRID) [PMID 35271311]; ARMC12 (IntAct/BioGRID) [PMID 32296183]; ARMC7 (IntAct/BioGRID) [PMID 32296183]; ATP5ME (IntAct/BioGRID) [PMID 32296183]; ATPAF2 (IntAct/BioGRID) [PMID 25416956, 25910212, 28514442, 32296183, 33961781]; BORCS6 (IntAct/BioGRID) [PMID 32296183]; BSND (IntAct/BioGRID) [PMID 32296183]; CCDC102B (IntAct/BioGRID) [PMID 25416956, 32296183]; CCDC33 (BioGRID) [PMID 25416956]; CCHCR1 (IntAct/BioGRID) [PMID 32296183]; CD4 (BioGRID) [PMID 11113139]; CDK2AP1 (IntAct/BioGRID) [PMID 32296183]; CDKN2B (IntAct/BioGRID) [PMID 32296183]; CEP76 (IntAct/BioGRID) [PMID 32296183]; CEPT1 (IntAct/BioGRID) [PMID 32296183]; CFAP410 (IntAct/BioGRID) [PMID 32296183]; CIDEB (IntAct/BioGRID) [PMID 32296183].
SPG21 interacts with CLDN22 (IntAct/BioGRID) [PMID 32296183]; CMTM4 (IntAct/BioGRID) [PMID 32296183]; CMTM5 (IntAct/BioGRID) [PMID 25416956, 32296183]; CMTM6 (IntAct/BioGRID) [PMID 32296183]; COG3 (IntAct/BioGRID) [PMID 32296183]; COG6 (IntAct/BioGRID) [PMID 32296183]; CPSF7 (IntAct/BioGRID) [PMID 32296183]; CRX (IntAct/BioGRID) [PMID 32296183]; CRYAA (IntAct/BioGRID) [PMID 25416956, 31515488, 32296183]; CT55 (IntAct/BioGRID) [PMID 32296183]; CTIF (IntAct/BioGRID) [PMID 32296183]; CTPS2 (IntAct/BioGRID) [PMID 16189514, 25416956]; CUTC (IntAct/BioGRID) [PMID 16189514, 25416956, 31515488, 32296183]; DCTPP1 (IntAct/BioGRID) [PMID 32296183]; DDX39A (BioGRID) [PMID 32393512]; DHX40 (BioGRID) [PMID 22939629]; DRC12 (IntAct/BioGRID) [PMID 32296183]; DTX2 (IntAct/BioGRID) [PMID 21516116, 25416956, 32296183, 35198878]; DTX3L (IntAct/BioGRID) [PMID 25416956, 32296183]; EFHC2 (IntAct/BioGRID) [PMID 25416956, 32296183]; EIF1B (IntAct/BioGRID) [PMID 32296183]; EIF4H (IntAct/BioGRID) [PMID 32296183]; EYA2 (IntAct/BioGRID) [PMID 32296183]; FAM114A1 (IntAct/BioGRID) [PMID 25416956, 31515488, 32296183]; FAM50A (BioGRID) [PMID 35271311].
SPG21 interacts with FAM86C1P (IntAct/BioGRID) [PMID 32296183]; FBXO44 (IntAct/BioGRID) [PMID 32296183]; FLACC1 (IntAct/BioGRID) [PMID 32296183]; GAD2 (IntAct/BioGRID) [PMID 32296183]; GAPDHS (BioGRID) [PMID 33961781]; GAS8 (IntAct/BioGRID) [PMID 32296183]; GEMIN2 (IntAct/BioGRID) [PMID 32296183]; GEMIN4 (IntAct/BioGRID) [PMID 32296183]; GGA2 (IntAct/BioGRID) [PMID 16189514, 32296183]; GNAZ (BioGRID) [PMID 33961781]; GOLGA2 (IntAct/BioGRID) [PMID 32296183]; GOLT1B (IntAct/BioGRID) [PMID 32296183]; GRPEL1 (IntAct/BioGRID) [PMID 32296183]; GSK3A (IntAct/BioGRID) [PMID 20368287]; HMGCS1 (BioGRID) [PMID 22939629]; HNRNPH1 (IntAct/BioGRID) [PMID 32296183]; HPRT1 (IntAct/BioGRID) [PMID 32296183]; HSD17B13 (IntAct/BioGRID) [PMID 32296183]; HSPA4 (BioGRID) [PMID 35831314]; IKZF3 (IntAct/BioGRID) [PMID 25416956, 32296183]; INCA1 (IntAct/BioGRID) [PMID 25416956, 32296183]; IQCB1 (IntAct/BioGRID) [PMID 32296183]; KCTD9 (IntAct/BioGRID) [PMID 32296183]; KHK (BioGRID) [PMID 33961781]; KRAS (IntAct/BioGRID) [PMID 30194290].
SPG21 interacts with KRT13 (IntAct/BioGRID) [PMID 32296183]; KRT15 (IntAct/BioGRID) [PMID 25416956]; KRT19 (IntAct/BioGRID) [PMID 32296183]; KRT31 (IntAct/BioGRID) [PMID 32296183]; LAMTOR1 (BioGRID) [PMID 34079125]; LEPROTL1 (IntAct/BioGRID) [PMID 32296183]; LMNA (BioGRID) [PMID 24623722]; LMO1 (IntAct/BioGRID) [PMID 32296183]; LNX1 (IntAct/BioGRID) [PMID 32296183]; LSMEM2 (IntAct/BioGRID) [PMID 32296183]; MAB21L3 (IntAct/BioGRID) [PMID 32296183]; MICAL1 (BioGRID) [PMID 33961781]; MID2 (IntAct/BioGRID) [PMID 25416956, 32296183]; MOV10 (BioGRID) [PMID 22658674]; MPC2 (IntAct/BioGRID) [PMID 32296183]; MTMR9 (IntAct/BioGRID) [PMID 16189514]; MTUS2 (IntAct/BioGRID) [PMID 30886144, 32296183]; MYG1 (IntAct/BioGRID) [PMID 32296183]; MYOG (IntAct/BioGRID) [PMID 32296183]; N4BP3 (IntAct/BioGRID) [PMID 32296183]; NAB2 (IntAct/BioGRID) [PMID 32296183]; NDUFAF2 (IntAct/BioGRID) [PMID 32296183]; NIF3L1 (IntAct/BioGRID) [PMID 32296183]; NME4 (IntAct/BioGRID) [PMID 32296183]; NPC1 (BioGRID) [PMID 33144569].
SPG21 interacts with NQO2 (IntAct/BioGRID) [PMID 32296183]; NR1D1 (IntAct/BioGRID) [PMID 32296183]; NRAS (IntAct/BioGRID) [PMID 30194290]; NRDE2 (IntAct/BioGRID) [PMID 32296183]; NUP54 (IntAct/BioGRID) [PMID 32296183]; PAX6 (IntAct/BioGRID) [PMID 32296183]; PBX4 (IntAct/BioGRID) [PMID 32296183]; PCBD2 (IntAct/BioGRID) [PMID 32296183]; PCNA (IntAct/BioGRID) [PMID 32296183, 35831314]; PDE5A (IntAct/BioGRID) [PMID 32296183]; PEF1 (IntAct/BioGRID) [PMID 32296183]; PFDN5 (IntAct/BioGRID) [PMID 32296183]; PLP2 (IntAct/BioGRID) [PMID 32296183]; PLS1 (BioGRID) [PMID 33961781]; PNMA5 (IntAct/BioGRID) [PMID 32296183]; PPM1J (IntAct/BioGRID) [PMID 32296183]; PRPS1 (IntAct/BioGRID) [PMID 16189514, 25416956, 31515488, 32296183]; PRTFDC1 (IntAct/BioGRID) [PMID 32296183]; PRXL2A (BioGRID) [PMID 33961781]; PSMB4 (IntAct/BioGRID) [PMID 32296183]; PSME3 (BioGRID) [PMID 35831314]; PTPA (IntAct/BioGRID) [PMID 32296183]; RAB7A (BioGRID) [PMID 29360040, 34432599, 35271311]; RAB9A (BioGRID) [PMID 34079125]; RABAC1 (IntAct/BioGRID) [PMID 16189514, 25416956, 32296183].
SPG21 interacts with RAD51C (IntAct/BioGRID) [PMID 32296183]; REEP6 (IntAct/BioGRID) [PMID 25416956, 31515488, 32296183]; REL (IntAct/BioGRID) [PMID 30886144, 32296183]; ROPN1 (IntAct/BioGRID) [PMID 32296183]; RPRD1B (IntAct/BioGRID) [PMID 32296183]; RPS19 (IntAct/BioGRID) [PMID 32296183]; RRAGB (BioGRID) [PMID 33961781]; RTL8B (IntAct/BioGRID) [PMID 32296183]; RTN4 (IntAct/BioGRID) [PMID 16189514, 31515488]; S100B (IntAct/BioGRID) [PMID 25416956, 31515488, 32296183]; SATB1 (IntAct/BioGRID) [PMID 32296183]; SCAMP1 (IntAct/BioGRID) [PMID 32296183]; SEPTIN5 (IntAct/BioGRID) [PMID 32296183]; SFT2D1 (IntAct/BioGRID) [PMID 32296183]; SH3GL1 (IntAct/BioGRID) [PMID 32296183]; SLC35E3 (IntAct/BioGRID) [PMID 32296183]; SORBS3 (IntAct/BioGRID) [PMID 32296183]; SPMIP5 (IntAct/BioGRID) [PMID 32296183]; SPMIP6 (IntAct/BioGRID) [PMID 32296183]; SPRED1 (IntAct/BioGRID) [PMID 32296183]; SPRED2 (IntAct/BioGRID) [PMID 25416956, 31515488, 32296183]; SPTBN1 (BioGRID) [PMID 35831314]; SRC (BioGRID) [PMID 33961781]; SRGAP2B (IntAct/BioGRID) [PMID 32296183]; SSBP4 (IntAct/BioGRID) [PMID 32296183].
SPG21 interacts with STUB1 (BioGRID) [PMID 35831314]; SWSAP1 (IntAct/BioGRID) [PMID 32296183]; SYNGR1 (IntAct/BioGRID) [PMID 32296183]; SYNGR3 (IntAct/BioGRID) [PMID 32296183]; SYP (IntAct/BioGRID) [PMID 32296183]; TANC2 (BioGRID) [PMID 35831314]; TCF12 (IntAct/BioGRID) [PMID 25416956, 31515488]; TCF4 (IntAct/BioGRID) [PMID 25416956]; TEKT4 (IntAct/BioGRID) [PMID 32296183]; TFG (IntAct/BioGRID) [PMID 25416956, 32296183]; TFIP11 (IntAct/BioGRID) [PMID 32296183]; TLE5 (IntAct/BioGRID) [PMID 32296183]; TMEM208 (IntAct/BioGRID) [PMID 32296183]; TMEM239 (IntAct/BioGRID) [PMID 32296183]; TOX2 (IntAct/BioGRID) [PMID 32296183]; TPD52 (IntAct/BioGRID) [PMID 32296183]; TRAF1 (IntAct/BioGRID) [PMID 25416956, 32296183]; TRAF2 (IntAct/BioGRID) [PMID 16189514, 25416956, 31515488, 32296183]; TRIB3 (IntAct/BioGRID) [PMID 32296183]; TRIM14 (IntAct/BioGRID) [PMID 32296183]; TRIM23 (IntAct/BioGRID) [PMID 25416956]; TRIM50 (IntAct/BioGRID) [PMID 32296183]; TRIM54 (IntAct/BioGRID) [PMID 25416956, 32296183]; TRIM9 (IntAct/BioGRID) [PMID 25416956, 32296183]; TSGA10IP (IntAct/BioGRID) [PMID 32296183].
SPG21 interacts with TSNAXIP1 (IntAct/BioGRID) [PMID 32296183]; TTC23L (IntAct/BioGRID) [PMID 32296183]; TXN (IntAct/BioGRID) [PMID 32296183]; TXNL4B (IntAct/BioGRID) [PMID 32296183]; UFSP1 (IntAct/BioGRID) [PMID 32296183]; USHBP1 (IntAct/BioGRID) [PMID 32296183]; USP7 (BioGRID) [PMID 35831314]; VAMP7 (BioGRID) [PMID 35271311]; VMAC (IntAct/BioGRID) [PMID 32296183]; VPS25 (IntAct/BioGRID) [PMID 32296183]; VPS29 (BioGRID) [PMID 35271311]; VPS35 (BioGRID) [PMID 35271311]; XXYLT1 (BioGRID) [PMID 33961781]; YLPM1 (BioGRID) [PMID 22939629]; YPEL3 (BioGRID) [PMID 32296183]; ZBTB42 (IntAct/BioGRID) [PMID 32296183]; ZMYM3 (BioGRID) [PMID 35831314]; ZMYND12 (IntAct/BioGRID) [PMID 32296183]; ZNF263 (IntAct/BioGRID) [PMID 16189514]; ZNF581 (IntAct/BioGRID) [PMID 32296183]; ZNF629 (IntAct/BioGRID) [PMID 32296183].